Gene set: hydrochloride
Species: Homo sapiens
Database: Harmonizome dataset GeneRIF Biological Term Annotations
Set type: biological term
Association: gene-biological term associations from literature-supported statements describing functions of genes
Measurement: association by literature curation

Genes (17):
AMBP, B2M, CCND3, CDH5, CRK, CRYBB2, CRYGC, EGFR, HTR2A, HTR2C, ICAM1, OPRM1, PRNP, SCNN1A, SCNN1D, SEMA4D, SOD1
